microRNA set: positive regulation of endoplasmic reticulum unfolded protein response (GO:1900103)
Species: Rattus norvegicus
Database: miEAA, GO Annotations indirect mature

microRNAs (1):
rno-miR-29a-3p
